LIN28B HepG2
Homo sapiens, ENCODE eCLIP, as collected in the RBP Gene Set Collection v1.0

Content: genes whose RNA carries reproducible eCLIP peaks of the protein in the named cell line

Bound RNAs (1610):
A2M, AAK1, AAMP, ABAT, ABCA1, ABCB1, ABCB10, ABCB6, ABCC1, ABCC10, ABCD3, ABCF1, ABHD2, ABLIM1, ACACA, ACADM, ACAP2, ACLY, ACSL3, ACSL3P1, ACSL4, ACTG1, ACTN1, ACTR1B, ACVR2B,
ADAM10, ADAM15, ADAM9, ADAR, ADCY9, ADGRA3, ADGRG6, ADH5, ADIPOR2, ADPGK, ADRA2C, AFDN, AFF4, AFG3L2, AFP, AGAP1, AGFG1, AGO1, AGPS, AGRN, AGT, AHCY, AHNAK, AHSG, AK3,
AK4, AKAP1, AKAP9, AKNAD1, AKT2, ALB, ALDH18A1, ALDH1B1, ALDH3A2, AMBP, AMOTL2, AMPD2, ANKHD1, ANKHD1-EIF4EBP3, ANKRD11, ANO6, ANP32A, ANPEP, ANTKMT, ANXA2, AOC3, AP1G2, APAF1, APLP2, APMAP,
APOA5, APOB, APOE, APOH, APOL1, APOOL, APP, AQR, ARAP1, ARF1, ARF3, ARF4, ARFIP1, ARFIP2, ARHGAP18, ARHGAP26, ARHGAP35, ARHGAP5, ARHGEF11, ARHGEF12, ARID1B, ARIH1, ARL5A, ARL6IP1, ARL6IP5,
ARPC3, ARSB, ARSI, ARSL, ASAH1, ASB1, ASGR1, ASH1L, ASMER1, ASPH, ASPM, ATG9A, ATL2, ATP11A, ATP11C, ATP13A1, ATP13A2, ATP13A3, ATP1A1, ATP1B1, ATP2A2, ATP2B1, ATP2C1, ATP5F1B, ATP5F1E,
ATP5MC2, ATP5MG, ATP5PO, ATP6V0A1, ATP7B, ATP9A, ATRN, ATRX, ATXN1, ATXN1L, ATXN2L, ATXN7L3B, AURKAIP1, AVL9, AZGP1, B3GALNT2, B4GALT1, B4GALT5, B4GAT1, BAZ1B, BAZ2A, BBX, BCAP29, BCL2L1, BICD2,
BIRC2, BLOC1S5, BLOC1S5-TXNDC5, BLTP1, BLTP2, BLTP3A, BMP4, BPNT2, BRCA2, BRI3BP, BTBD1, BTF3, BTG1, C12orf57, C1GALT1, C1orf115, C1QBP, C22orf39, C3, C4B, C5, C5orf15, C8A, CADM1, CADM4,
CALM3, CALR, CALU, CAMK2N1, CAMSAP3, CANT1, CANX, CAPRIN2, CARHSP1, CASC19, CBX2, CBX5, CCDC117, CCDC47, CCDC97, CCL15, CCL15-CCL14, CCL20, CCN2, CCNG1, CCT4, CCT7, CD164, CD276, CD320,
CD46, CD59, CD63, CD7, CD99, CDC50A, CDH2, CDK2AP2, CDK6, CDRT4, CDS2, CEACAM19, CEMIP2, CENPA, CENPB, CENPF, CENPN, CENPV, CERS2, CERS6, CFB, CFI, CHCHD1, CHD2, CHD4,
CHD7, CHD8, CHD9, CHML, CHMP1A, CHMP2A, CHMP3, CHMP7, CHP1, CHPF, CHPF2, CHPT1, CHST13, CHST15, CIT, CKAP4, CLASP1, CLCC1, CLCN7, CLDN1, CLHC1, CLIC4, CLINT1, CLIP2, CLN6,
CLPTM1L, CLSTN1, CLSTN3, CLTC, CLU, CMIP, CMSS1, CMTM3, CMTM4, CMTM6, CMTR1, CNBP, CNIH4, CNN3, CNNM3, CNNM4, CNOT1, CNOT11, CNOT12, CNOT2, CNOT3, CNPY3, COA5, COASY, COCH,
COG8, COL18A1, COL27A1, COL2A1, COL4A5, COLGALT1, COPA, CORO1C, CORO2A, COX5A, COX7A2L, CP, CPD, CPE, CPS1, CPSF1, CPSF6, CPVL, CRCP, CREB3L2, CREG1, CRIM1, CRK, CRYBG3, CSDE1,
CSE1L, CSNK1G2, CSTB, CTNNB1, CTNND1, CTSA, CTSB, CTSC, CTSD, CUL7, CX3CL1, CXADR, CYB561A3, CYP27A1, CYP51A1, DAG1, DAGLB, DBI, DCAF12, DCBLD2, DCDC2, DCP2, DCTN1, DCTN5, DDAH1,
DDB1, DDOST, DDRGK1, DDT, DDX46, DECR1, DENND4B, DGAT1, DGCR2, DGKQ, DHCR24, DHCR7, DHRS3, DHX33, DHX9, DIAPH1, DIDO1, DIP2B, DKC1, DLC1, DLEU1, DLGAP4, DLK1, DMAC2, DNAJB11,
DNAJC10, DNAJC3, DNMT1, DNMT3A, DOCK1, DOCK5, DOK6, DOT1L, DPP4, DPY19L1, DRAM1, DSC2, DSG2, DSP, DST, DUS1L, DUS4L-BCAP29, DUSP3, DUSP6, DYNC1H1, DYNLL2, EAPP, ECE1, ECH1, ECHS1,
ECPAS, EDEM1, EEA1, EEF1A1P30, EEF1G, EEF2, EEFSEC, EFNA1, EGLN3, EHBP1, EIF2AK1, EIF2AK3, EIF3A, EIF3F, EIF3L, EIF4A1, EIF4A2, EIF4A3, EIF4B, EIF4G1, EIF5, EIF5A, ELMOD2, ELOVL6, ELP5,
EMC1, EMC7, EMILIN1, EML4, EMP2, ENO1, ENPP1, ENTPD6, ENTREP3, EPAS1, EPCAM, EPCAM-DT, EPDR1, EPHX1, EPRS1, ERAP1, ERBB2, ERBB3, ERGIC3, ERLEC1, ERLIN1, ERLIN2, ERMP1, ERN1, ERO1A,
ERP29, ESYT1, ETFA, ETFB, ETNK1, EWSR1, EXT2, EZR, F10, F11R, F2, F5, F7, FADS2, FAHD1, FAM117B, FAM120AOS, FAM162A, FAM168A, FAM168B, FAM171A1, FAM209A, FAM20B, FAM53C, FARP1,
FASN, FASTKD4, FAT1, FBL, FBLN1, FBXL20, FBXO2, FBXO21, FBXO7, FBXW2, FCGRT, FDFT1, FDPS, FER, FERMT1, FGA, FGB, FGFR1, FGFR3, FGFR4, FGFRL1, FGG, FGL1, FITM2, FLNA,
FLNB, FMC1-LUC7L2, FMNL2, FMO5, FN1, FNBP1, FNDC3B, FOXK2, FOXN2, FOXP4, FRAS1, FREM1, FRRS1, FRY, FRYL, FST, FTH1, FTX, FUCA2, FUS, FXR1, FZD4, FZD5, GAA, GALNT1,
GALNT2, GANAB, GAS2, GASK1B, GBE1, GCHFR, GCN1, GDE1, GDF7, GFPT1, GGA2, GGH, GGT1, GIPC2, GLB1, GLCE, GLDC, GLG1, GLMP, GLS, GLUD1, GM2A, GMEB2, GNA11, GNAI2,
GNB1, GNB2, GNL1, GNL3, GNPDA1, GNPNAT1, GNPTAB, GNS, GOLGA2, GOLGA4, GOLIM4, GOLM2, GOLPH3, GPAT4, GPC3, GPI, GPR107, GPR157, GPX3, GRB2, GRK2, GRN, GSN, GSPT1, GTF3C1,
GXYLT1, GYG2, H2AX, H3-3B, H6PD, HACD3, HACL2, HADHA, HAPSTR1, HCAR1, HCFC1, HDAC2, HDGFL2, HDLBP, HEATR1, HEATR5A, HECTD1, HECTD4, HEG1, HELLS, HEPACAM, HERC1, HES6, HEXA, HEXB,
HIPK2, HIPK3, HIRA, HK2, HLA-A, HLA-C, HLA-E, HLA-F, HLA-G, HLF, HM13, HMGA1, HMGA2, HMGCR, HMGCS1, HNF4A, HNRNPA0, HNRNPA1, HNRNPM, HNRNPUL1, HP, HPN, HPR, HS2ST1, HS6ST1,
HSP90AB1, HSP90B1, HSPA5, HSPH1, HTT, HUWE1, HYAL2, HYOU1, IARS1, IARS2, IBTK, IDI1, IFI30, IFITM3, IFNGR1, IFT54, IGF1R, IGF2, IGF2BP1, IGF2BP2, IGF2R, IGFBP1, IGSF1, IKBKB, IL13RA1,
IL1R1, IL6ST, ILF3, ILRUN, IMMT, IMPDH2, INHBE, INO80D, INSIG2, INSR, INTS10, INTS3, IP6K1, IPO4, IPO5, IPO7, IQGAP1, IQGAP2, IQSEC1, IRAK1, IREB2, IRF2BP2, IST1, ITFG1, ITGA2,
ITGA6, ITGAV, ITGB1, ITGB5, ITIH2, ITIH3, ITM2B, ITM2C, ITPR2, ITPRID2, JMJD1C, KANSL1, KANSL3, KAT6A, KBTBD6, KCTD3, KDELR2, KDELR3, KDM1A, KDM2B, KDM3B, KDM5A, KDM7A, KHDRBS1, KHNYN,
KIAA0319L, KIAA1671, KIF13A, KIF1B, KIF1C, KIF22, KIF3B, KIF5B, KLB, KLHDC10, KLHL5, KMT2A, KMT2E, KPNA6, KTN1, LAMB1, LAMB2, LAMC1, LAMP1, LAMTOR1, LAPTM4A, LAPTM4B, LARP1, LASP1, LATS2,
LDHA, LDLR, LEMD3, LETM1, LGMN, LGR4, LGR5, LHFPL2, LIFR, LINC00261, LIPA, LMAN1, LMAN2, LMAN2L, LMBRD1, LMNB2, LMO7, LMTK2, LNPEP, LNPK, LOX, LPCAT1, LPCAT2, LPCAT4, LPGAT1,
LPIN2, LRBA, LRIG1, LRP1, LRP10, LRP11, LRP5, LRP6, LRPAP1, LRPPRC, LRRC59, LRRC8E, LRRFIP1, LSG1, LSM4, LUC7L2, LYPLA1, LYPLAL1, LYRM4, LZTS2, MACF1, MAD2L1BP, MAFG, MAGEF1, MAGT1,
MAN1A1, MAN1A2, MAN2A1, MAN2B1, MANEAL, MANF, MAOB, MAP2K4, MAP4, MAP4K3, MAP4K4, MAPK1, MAPK6, MAPK9, MAPKAPK2, MAPRE1, MARCHF6, MARCKS, MARK2, MAZ, MBNL3, MBTPS1, MCFD2, MCL1, MCM4,
MCM7, MCTS2, MDN1, MEA1, MED13L, MED23, MEGF8, MELTF, MERTK, MESD, MET, MGAT1, MGAT4A, MGAT5, MGMT, MIA2, MIB1, MID1IP1, MIDN, MIER3, MIMS2, MINDY2, MINK1, MIR4721, MIR663A,
MIR663AHG, MIR671, MIR98, MIRLET7A1HG, MIRLET7D, MIRLET7F1, MIRLET7G, MIRLET7I, MIRLET7IHG, MKI67, MKLN1, MLEC, MLF2, MLLT6, MMD, MMP11, MMP14, MMS19, MOCOS, MOGS, MPHOSPH10, MPV17, MPZL1, MRFAP1, MRGBP,
MRPL1, MRPL42, MRPL43, MRPS18B, MRPS6, MSH2, MSL1, MSMO1, MTDH, MTFR1L, MTMR4, MTOR, MTTP, MXRA7, MYADM, MYCBP2, MYDGF, MYH9, MYORG, MZT2B, NAA20, NAP1L1, NAPG, NAV2, NBEAL1,
NBR1, NCAPG2, NCBP2AS2, NCKAP1, NCKAP5L, NCKIPSD, NCOA3, NCOA4, NCSTN, NDC1, NDRG1, NDRG2, NDST1, NDUFB10, NDUFB7, NDUFB8, NDUFC2, NDUFC2-KCTD14, NDUFS1, NDUFS2, NDUFV1, NECTIN3, NEDD4L, NEDD8, NEDD8-MDP1,
NEK6, NEU1, NF1, NFAT5, NFATC3, NFE2L1, NFKBIA, NFKBIL1, NGDN, NGLY1, NGRN, NHSL1, NID1, NKAPP1, NKD1, NLGN2, NME4, NOC2L, NOL7, NOL8, NOL9, NOMO1, NOMO2, NOMO3, NOP9,
NORAD, NOTCH2, NOTUM, NPC1, NPLOC4, NPTN, NR2F6, NRBP1, NRDC, NRIP1, NSD2, NSD3, NT5E, NUCB1, NUDT21, NUDT3, NUFIP2, NUMA1, NUP160, NUP43, NUS1, NUTF2, OAF, OCLN, OLA1,
OPN3, OR1F1, ORC2, ORMDL3, OS9, OSBPL9, OSMR, OTX1, OXA1L, P3H1, P4HA1, P4HB, PABPC1, PABPC1L, PAK2, PAM, PANK2, PANX1, PARN, PARP4, PATJ, PCK2, PCMT1, PCNT, PCNX1,
PCNX3, PCSK6, PCSK9, PCTP, PCYOX1, PCYT2, PDCD2L, PDCD6IP, PDE12, PDIA3, PDIA4, PDIA5, PDIA6, PDPK1, PDPR, PEG10, PEG3, PERP, PEX13, PEX19, PFDN5, PGAP2, PGK1, PGM1, PGPEP1,
PGRMC1, PGRMC2, PHB1, PHB2, PHC2, PHC3, PHF10, PHF3, PHLDA1, PIGN, PIGT, PIK3R2, PIKFYVE, PIM1, PINK1-AS, PIPOX, PKM, PKP4, PLD5P1, PLEC, PLEKHA8, PLEKHM2, PLIN2, PLOD1, PLOD2,
PLOD3, PLPP3, PLS3, PLXNB1, PLXNB2, PLXND1, PMM2, PNPLA6, PNPO, PODXL2, POFUT1, POFUT2, POGLUT3, POLD3, POLR1A, POLR2A, POLR2B, POMGNT1, POMK, PON2, PPARGC1A, PPFIBP1, PPIB, PPIF, PPM1A,
PPM1B, PPM1H, PPP1R15B, PPP1R3E, PPP1R9A, PPP1R9B, PPP2R5D, PPP4R1, PPP4R3A, PPP4R3B, PPT1, PPT2, PPT2-EGFL8, PRCP, PRDX1, PRDX4, PRIM1, PRKAR2A, PRKD3, PRKDC, PRMT2, PRNP, PROS1, PRPF40A, PRPF6,
PRPF8, PRRC1, PRRC2A, PRRC2B, PRRC2C, PRTG, PRXL2A, PRXL2B, PSAP, PSEN1, PSMA4, PSMB4, PSMB5, PSMB6, PSMB7, PSMC5, PSMD11, PSMD2, PSMD3, PSME1, PSME3, PSMF1, PTCHD4, PTDSS2, PTEN,
PTGFRN, PTK2, PTP4A1, PTP4A2, PTP4A3, PTPN11, PTPN23, PTPRF, PTPRG, PTPRK, PTPRN2, PTPRS, PTPRU, PTTG1IP, PUF60, PUM1, PUM2, PURB, PVR, PZP, QSOX2, RAB10, RAB11FIP2, RAB11FIP4, RAB1A,
RABGGTB, RABL6, RALGAPA2, RALGAPB, RAN, RANBP2, RANBP9, RAP2C, RAPGEF6, RBBP6, RBL2, RBM10, RBM22, RBMX, RC3H2, RCN2, RDH11, RDX, RELN, REPIN1, RETREG2, RETREG3, RFT1, RHBG, RHEB,
RHOBTB3, RHOXF1, RICTOR, RILPL2, RIOK3, RMND5A, RNASE4, RNF103-CHMP3, RNF128, RNF130, RNF149, RNF31, RNF43, RNF7, RNH1, RNMT, RPA1, RPL10A, RPL13, RPL18, RPL18A, RPL23, RPL27, RPL30, RPL36,
RPL36A, RPL36A-HNRNPH2, RPL5, RPL7L1, RPL8, RPLP2, RPN1, RPN2, RPS10, RPS10-NUDT3, RPS11, RPS12, RPS13, RPS13P2, RPS16, RPS17, RPS18, RPS19, RPS21, RPS24, RPS27A, RPS3, RPS4Y1, RPS5, RPS6KA3,
RPS9, RRBP1, RTCB, RTF2, RTN4, RXRA, RYK, S100P, SAMD8, SAMM50, SBNO1, SCAMP1, SCAMP3, SCAMP5, SCAP, SCARB1, SCCPDH, SCD, SCFD1, SCN1A, SCRIB, SDC1, SDC2, SDF4, SDHA,
SDHAF1, SEC11C, SEC13, SEC14L1, SEC16A, SEC23A, SEC23B, SEC31A, SEC61A1, SEC62, SEC63, SEL1L, SELENOI, SEMA4C, SEMA4G, SEMA6B, SENP3-EIF4A1, SEPHS1, SEPHS2, SEPTIN9, SERBP1, SERINC1, SERINC3, SERINC5, SERPINA1,
SERPINA11, SERPINA3, SERPINA5, SERPINA6, SERPINA7, SERPINB1, SERPIND1, SERPINE1, SERPINE2, SERPINF1, SERPINF2, SERPINH1, SET, SETD1A, SETD2, SETD5, SEZ6L2, SF3B1, SF3B2, SF3B3, SGPL1, SGTA, SH3BP4, SH3D19, SH3PXD2A,
SHANK2, SHCBP1, SHF, SHISA5, SHOC2, SHPK, SIAH2, SIGMAR1, SIRAL2, SIRT7, SLC11A2, SLC12A4, SLC13A5, SLC16A1, SLC16A3, SLC19A1, SLC1A2, SLC1A4, SLC1A5, SLC20A1, SLC22A23, SLC23A2, SLC25A3, SLC25A39, SLC26A1,
SLC2A1, SLC2A3, SLC2A4RG, SLC30A1, SLC30A7, SLC31A1, SLC35A2, SLC35A3, SLC35B2, SLC35C1, SLC35D2, SLC35F5, SLC35F6, SLC38A1, SLC38A10, SLC38A2, SLC39A1, SLC39A14, SLC39A4, SLC39A6, SLC39A7, SLC39A9, SLC40A1, SLC44A1, SLC46A1,
SLC47A1, SLC4A2, SLC5A3, SLC6A14, SLC6A6, SLC6A8, SLC71A1, SLC75A1, SLC7A1, SLC7A2, SLC7A5, SLC7A6, SLC9A7, SLC9D1, SLCO2B1, SLTM, SMARCA1, SMARCA5, SMARCC1, SMC1A, SMCR8, SMG1, SMG6, SNAPC3, SND1,
SNHG14, SNHG16, SNHG17, SNRNP200, SNRNP25, SNRNP70, SNRPB, SNRPB2, SNRPN, SNTB1, SNURF, SNX1, SNX14, SNX9, SOCS7, SOD1, SON, SORBS1, SORBS2, SORL1, SORT1, SOX12, SOX13, SPAG9, SPARC,
SPATS2L, SPG7, SPHK1, SPNS1, SPPL2A, SPRY1, SPRY2, SPTAN1, SPTBN1, SPTLC1, SPTLC2, SPTLC3, SPTSSA, SQLE, SRCAP, SREBF1, SREBF2, SRF, SRSF1, SRSF9, SSR1, SSRP1, ST3GAL1, ST3GAL6, ST6GAL1,
STARD10, STARD7, STAU1, STEAP3, STIM1, STK17A, STK25, STK4, STK40, STOM, STRN3, STT3A, STT3B, SUCO, SUGP1, SUN2, SURF4, SUSD1, SUSD6, SVIL, SYMPK, SYNGR2, SYS1, SYS1-DBNDD2, SZRD1,
TAB2, TAF15, TAOK1, TAP2, TARDBP, TARS2, TASOR, TBC1D1, TBC1D16, TBC1D20, TBC1D4, TBL1XR1, TCP1, TENT4A, TF, TFAM, TFPI, TFRC, TGFBI, TGFBR2, TGFBR3, TGOLN2, THAP4, THBS1, THOC6,
THRAP3, TIMCC, TIMMDC1, TIMP2, TIMP3, TINAGL1, TKFC, TKT, TLN1, TLN2, TM2D2, TM4SF1, TM9SF1, TM9SF2, TM9SF3, TM9SF4, TMBIM6, TMCC1, TMCO1, TMED10, TMED2, TMED3, TMED5, TMED9, TMEM101,
TMEM115, TMEM123, TMEM131, TMEM165, TMEM181, TMEM245, TMEM37, TMEM39A, TMEM45A, TMEM45B, TMEM59, TMEM63A, TMEM87A, TMEM9, TMEM94, TMEM98, TMPO, TMPPE, TMX1, TNFAIP3, TNFRSF10B, TNFRSF19, TNIP1, TNKS2, TNRC18,
TNS3, TOMM7, TOR4A, TPI1, TPM3, TPP1, TPR, TRA2A, TRAF4, TRAM2, TRAP1, TRIM25, TRIM56, TRIM65, TRIM71, TRIM8, TRIO, TRIP10, TRIP12, TRMT112, TRPM7, TRPV1, TRRAP, TSPAN3, TSPAN33,
TSPAN6, TTL, TTLL4, TTYH3, TUBB, TUFM, TUT7, TVP23C-CDRT4, TWF2, TXNDC15, TXNDC5, TXNIP, UBA52, UBAP2L, UBE2Q1, UBE2Z, UBE3C, UBIAD1, UBL5, UBN1, UBQLN1, UBR3, UBR4, UBR5, UGDH,
UGGT1, UGT2A3, UNC13B, UNC13D, UNG, UQCC3, UQCRH, USO1, USP14, USP22, USP31, USP32, USP34, USP6NL, UTP20, UTRN, UXS1, VAMP8, VAPB, VCL, VEGFA, VHL, VKORC1L1, VOPP1, VPS13C,
VPS25, VPS39, VPS53, VPS54, VSIG10L, VWCE, WASF2, WASF3, WDFY3, WDR1, WDR33, WDR82, WIPF2, WNK1, WSB1, WWOX, XBP1, XGY2, XPO1, XPOT, XRCC5, XRN2, XYLT2, YAP1, YES1,
YIPF5, YKT6, YRDC, YTHDF1, YTHDF3, YWHAB, YWHAE, ZBED6, ZBTB14, ZBTB44, ZC3H11A, ZC3H18, ZC3H7B, ZCCHC14, ZDHHC6, ZDHHC9, ZFAND3, ZFHX3, ZFPM1, ZIM2, ZKSCAN1, ZMYM3, ZNF37A, ZNF445, ZNF460,
ZNF511, ZNF511-PRAP1, ZNF512B, ZNF592, ZNF609, ZNF770, ZNF775, ZNF792, ZNRF3, ZSWIM5
